Phenotype: abnormal enterocyte morphology
Species: Mus musculus
Database: Mouse Genome Informatics, Mammalian Phenotype annotations of single-gene genotypes
Description: any structural anomaly of the epithelial cells that have an apical plasma membrane folded into microvilli to provide ample surface for the absorption of nutrients from the intestinal lumen
Identifier: MP:0000479
Synonyms: abnormal intestinal epithelial cell
Parent terms: is a abnormal intestinal epithelium morphology
Child terms with annotated genes: abnormal enterocyte cell number (6)

Genes whose perturbation gives this phenotype (22):
- Atp5if1 (ATP synthase inhibitory factor subunit 1): Atp5if1<em1Jpy>/Atp5if1<em1Jpy> PMID:34221868
- Atp8a2 (ATPase, aminophospholipid transporter-like, class I, type 8A, member 2): Atp8a2<agil-3J>/Atp8a2<agil-3J>
- Muc2 (mucin 2): Muc2<tm1Avel>/Muc2<tm1Avel> PMID:24945909
- Elf3 (E74-like factor 3): Elf3<tm1Pjh>/Elf3<tm1Pjh> PMID:11984530
- Tgfb1 (transforming growth factor, beta 1): Tgfb1<tm1Rif>/Tgfb1<tm1Rif> PMID:19022904
- Smtn (smoothelin): Smtn<tm1Gve>/Smtn<tm1Gve> PMID:16285958
- Tm6sf2 (transmembrane 6 superfamily member 2): Tm6sf2<tm1a(KOMP)Wtsi>/Tm6sf2<tm1a(KOMP)Wtsi> PMID:27013658
- Aida (axin interactor, dorsalization associated): Aida<tm1.1Scli>/Aida<tm1.1Scli> PMID:29617643
- Agr2 (anterior gradient 2): Agr2<tm1.2Lpkn>/Agr2<tm1.2Lpkn> PMID:20025862
- Myo5b (myosin VB): Myo5b<tm1a(KOMP)Wtsi>/Myo5b<tm1a(KOMP)Wtsi> PMID:26201991
- Sav1 (salvador family WW domain containing 1): Sav1<tm1Dlim>/Sav1<tm1Dlim> PMID:18369314
- Tcf7l2 (transcription factor 7 like 2, T cell specific, HMG box): Tcf7l2<tm1Cle>/Tcf7l2<tm1Cle> PMID:9697701
- Thra (thyroid hormone receptor alpha): Thra<tm1Jas>/Thra<tm1Jas> PMID:11416151
- Cldn15 (claudin 15): Cldn15<tm1Sats>/Cldn15<tm1Sats> PMID:18242218
- Tlr2 (toll-like receptor 2): Tlr2<tm1Kir>/Tlr2<tm1Kir> PMID:17408640
- Il10 (interleukin 10): Il10<tm1Cgn>/Il10<tm1Cgn> PMID:8402911
- Myd88 (myeloid differentiation primary response gene 88): Myd88<tm1Aki>/Myd88<tm1Aki> PMID:17408640
- Epcam (epithelial cell adhesion molecule): Epcam<Gt(RST412)Byg>/Epcam<Gt(RST412)Byg> PMID:23209569
- Pitpna (phosphatidylinositol transfer protein, alpha): Pitpna<tm1Vab>/Pitpna<tm1Vab> PMID:12788952; Pitpna<Gt(OST1152)Lex>/Pitpna<Gt(OST1152)Lex> PMID:12788952
- Ush1c (USH1 protein network component harmonin): Ush1c<tm1Xzl>/Ush1c<tm1Xzl> PMID:24725409
- Esr2 (estrogen receptor 2 (beta)): Esr2<tm1Unc>/Esr2<tm1Unc> PMID:16477031
- Htr2a (5-hydroxytryptamine (serotonin) receptor 2A): Htr2a<tm1Rhn>/Htr2a<tm1Rhn> PMID:11960784

Further genes annotated to more specific terms (3):
Nkx2-3, Mad2l2, Trp73
